Organism: Mus musculus
Source: Enrichr library TRRUST Transcription Factors 2019
Set type: curated targets of a transcription factor
Resource: https://www.grnpedia.org/trrust/

Genes (270):
Cebpa, Proc, Tnfsf11, Bglap, Insr, Plaat3, Myb, Setdb1, Tgm1, Epas1, Agt, Runx2, Ngfr, Mrc1, Bmp4, Mfn2, Prkra, Plaur, Bhlhe40, Socs3, Ecm1, Adcy4, Igfbp3, Ar, Pou5f1,
Fos, Cebpd, Ppm1a, Ptges2, Ces2c, App, Egfr, Skil, Cd14, Mgp, Bglap2, Ccna1, Acaca, Cxadr, Sell, Nr1h3, Slc2a4, Nr1h2, Itga5, Acss1, Sct, Parg, Csf1, Col5a1, Tfap2c,
Csf1r, Pgr, Npr1, Col2a1, Acsbg1, Tesc, Ndrg1, Jun, Kdm5a, Lhx4, Mgst1, Tgfbr2, Hba-x, Ahr, Hmga2, Oprm1, Nf1, Cdkn2d, Irs1, Scarb1, Src, St8sia1, Nat2, Ccl2, Serpine1,
Ifitm5, Slc7a5, Abcc6, Pld2, Riox2, Cyp11a1, Atxn3, Napepld, Btk, Tlr2, Cdkn1a, Abca1, Mmp2, Gfap, Parp1, Rac2, Ets1, Bmp2, Ucp2, Zbtb14, Abcb1a, Itga6, Rnf141, Kcna5, Alox5,
Il5ra, Lipe, Bach1, Bace1, Lama1, Col1a1, Trf, Kit, Wnt9a, Lhcgr, Cirbp, Lmna, Asah1, Htr1a, Loricrin, Lgals1, Cops5, Sh3gl1, Mgarp, Ptgs2, Prdx6, Il2, Il10, Col1a2, Slc2a1,
Txlng, Hmgcr, Tal1, Bsx, Tnfaip3, Krt5, Dnm1, Ccnd3, Sod3, Oprd1, Bmp7, Tnk1, Nectin2, Muc5ac, Nrp1, Cd79a, Thra, Mta2, Cdkn1c, Myh11, Rnls, Star, Hinfp, Pde6a, Nkx2-1,
Prkar2b, Gfpt2, Srebf1, Nes, Phgdh, Ces1d, Aldh3a1, Ivl, Syn2, Kcnn3, Epor, Oprk1, Hmgcl, Hspa1b, Gabra6, Ccnd2, Dck, Ptgs1, Ucp3, Csrp2, Fmr1, Aplp1, Hdac7, Sftpb, Nos3,
Cd55, Ctse, Tnf, Esrra, Apoe, Mapk1, Timp3, Nanog, Bfsp1, Jak3, Mertk, Tec, Sult1a1, Ngb, Ren1, Pde6b, Cldn19, Cdh5, Mbp, Csf2, Slc5a1, Pkd1, Hgf, Met, Fabp6, Sp4,
Slc2a3, Dmd, Slc3a2, Plaat5, Gpc4, Cdk5r2, Cox4i1, Il6, Slc11a1, Kctd13, Tspo, Cadm1, Cend1, Smad7, Smarcc1, Slc5a2, Sod2, Rho, Atp12a, Slc25a4, Pemt, Bsg, Rest, Nfatc1, Mmp28,
Alox8, Fbln1, Notch1, Rhox5, Cdkn2c, Tert, Nr5a1, Ltf, Cdk5r1, Slc9a2, Sirt1, Acsl4, Vegfa, Bmal1, Hmga1, Ascl2, Myc, Nrgn, Ptdss1, Tpt1, Klf16, Cox17, Mmp9, Tyms, Cd1d2,
Adcyap1r1, Egr1, Ghr, Ccnd1, Cdk6, Acta2, Dnmt1, Mif, Sp1, Me1, Fasl, Icam1, Lpl, Sparc, Pcyt1a, Abcc1, Gstk1, Jund, Heca

Gene set: SP1 mouse
